Occipital Cortical Malformations
Rattus norvegicus, Rat Genome Database disease ontology annotations

A syndrome characterized by seizures, sometimes associated with transient visual changes.

Identifier: DOID:9003313
Synonyms: occipital pachygyria and polymicrogyria; OCCM
Parent terms: is a complex cortical dysplasia with other brain malformations; is a visual epilepsy; is a syndrome
Evidence codes: ISO sequence orthology

Genes annotated directly (1):
- Lamc3 (laminin subunit gamma 3): ISO from OMIM; ISO from ClinVar PMID:16199547
